Organism: Mus musculus
Source: Gene Ontology annotations
Aspect: molecular function
Evidence codes: IBA biological aspect of ancestor; IDA direct assay; IEA electronic annotation; IMP mutant phenotype; ISO sequence orthology

Genes annotated directly (1):
- Gch1: enables, IMP (part of tetrahydrobiopterin metabolic process) PMID:19286659; IDA PMID:7524491; IDA (part of tetrahydrobiopterin metabolic process) PMID:7524491; IMP (part of tetrahydrobiopterin metabolic process) PMID:7524491; 3 more

GO term: GTP cyclohydrolase I activity
Catalysis of the reaction: GTP + H2O = 7,8-dihydroneopterin 3'-triphosphate + formate + H+.
Identifier: GO:0003934
Parent terms: is a GTP cyclohydrolase activity
